Carbonic anhydrase II (CA-II)
Therapeutic Target Database, successful target

Gene: CA2
Synonyms: Carbonic anhydrase C; Carbonic anhydrase 2; Carbonate dehydratase II; CAC
Class: Alpha-carbonic anhydrase
EC number: EC 4.2.1.1
Function: Reversible hydration of carbon dioxide. Can hydrate cyanamide to urea. Involved in the regulation of fluid secretion into the anterior chamber of the eye. Contributes to intracellular pH regulation in the duodenal upper villous epithelium during proton-coupled peptide absorption. Stimulates the chloride-bicarbonate exchange activity of SLC26A6. Essential for bone resorption and osteoclast differentiation.

Drugs by highest clinical status
Approved: Cyclothiazide (inhibitor); Dorzolamide (inhibitor); Ethinamate (inhibitor); Benzthiazide (inhibitor); Chlorothiazide (inhibitor); Ethoxzolamide (inhibitor); Dichlorphenamide (inhibitor); Sulfamylon (inhibitor); Salicyclic acid (inhibitor)
Phase 3: GUAIACOL (inhibitor); SULTHIAME (inhibitor); CG-100649 (inhibitor); PARABEN (inhibitor); Curcumin (inhibitor)
Phase 2/3: PHENOL (inhibitor)
Phase 2: STX-140 (inhibitor); Coumate (inhibitor)
Phase 1: BUTYLATEDHYDROXYTOLUENE (inhibitor); SULFAMIDE (inhibitor)
Patented: FERULIC ACID (inhibitor)
Investigative: 4-Flourobenzenesulfonamide (inhibitor); (2,2-dimethyl-1,3-dioxolan-4-yl)methyl sulfamate (inhibitor); 4-(4-tert-butylbenzylideneamino)benzoic acid (inhibitor); 2-methoxyestradiol-17-O-sulfamate (inhibitor); Di(2,6-dimethylphenol) (inhibitor); Sulfamic acid chroman-2-ylmethyl ester (inhibitor); Al7089a (inhibitor); 2,6-Difluorobenzenesulfonamide (inhibitor); Methyl 4-(4-tert-butylbenzylideneamino)benzoate (inhibitor); Allyl 4-(aminosulfonyl)benzoate (inhibitor); Mercuribenzoic Acid (inhibitor); PHENYLSULFAMIDE (inhibitor); 2,6-di-t-butylphenol (inhibitor); 1-pentenyl-4-(aminosulfonyl)benzoate (inhibitor); Methyl 4-(4-hydroxybenzylideneamino)benzoate (inhibitor); 6-Nitro-benzothiazole-2-sulfonic acid amide (inhibitor); 4-(Hydroxymercury)Benzoic Acid (inhibitor); N-Benzyl-4-Sulfamoyl-Benzamide (inhibitor); AL5300 (inhibitor); 2-(4-tert-butylbenzylideneamino)ethanesulfonamide (inhibitor); AL4623 (inhibitor); AL6528 (inhibitor); 2-methoxyestrrone-3-O-sulfamate (inhibitor); 2-(4-hydroxybenzylideneamino)ethanesulfonamide (inhibitor); 2,6-di-tert-butyl-4-methoxyphenol (inhibitor); Di(2,6-diisopropylphenol) (inhibitor); 3-Mercuri-4-Aminobenzenesulfonamide (inhibitor); Sulfamic acid benzo[1,3]dioxol-2-ylmethyl ester (inhibitor); N-(2,3-DIFLUORO-BENZYL)-4-SULFAMOYL-BENZAMIDE (inhibitor); AL7182 (inhibitor); Di(2,6-di-t-butylphenol) (inhibitor); 3-hydroxy-2-methoxybenzaldehyde (inhibitor); AL5424 (inhibitor); SODIUM PERFLUOROHEXANESULFONAMIDE (inhibitor); Sodium 2,3,5,6-tetrafluorobenzoate (inhibitor); N-[(5-chloro-1-benzothien-3-yl)methyl]sulfamide (inhibitor); 4-((benzylideneamino)methyl)benzenesulfonamide (inhibitor); 4-nitrophenylsulfamide (inhibitor); 4-(benzylideneamino)benzoic acid (inhibitor); 4-Methylimidazole (inhibitor); N-(2-Thienylmethyl)-2,5-Thiophenedisulfonamide (inhibitor); N-[(4-bromo-1-benzothien-3-yl)methyl]sulfamide (inhibitor); N-(1-benzofuran-3-ylmethyl)sulfamide (inhibitor); AL5927 (inhibitor); 6-hydroxybenzo[d][1,3]oxathiol-2-one (inhibitor); N-[2-(1h-Indol-5-Yl)-Butyl]-4-Sulfamoyl-Benzamide (inhibitor); 4-Sulfonamide-[1-(4-Aminobutane)]Benzamide (inhibitor); 1,2,4-Triazole (inhibitor); 4-(4-hydroxybenzylideneamino)benzoic acid (inhibitor); N-(2,6-Diflouro-Benzyl)-4-Sulfamoyl-Benzamide (inhibitor); 3,5-Difluorobenzenesulfonamide (inhibitor); Dansylamide (inhibitor); 4-methoxyphenylsulfamide (inhibitor); 2-(benzylideneamino)ethanesulfonamide (inhibitor); N-(2-Flouro-Benzyl)-4-Sulfamoyl-Benzamide (inhibitor); AL7099A (inhibitor); Phenyl-phosphonic acid (inhibitor); NITRATE (inhibitor); ETHYL 3-[4-(AMINOSULFONYL)PHENYL]PROPANOATE (inhibitor); Phenoxyarsonous acid (inhibitor)
Investigative: 2-(N''-Acetyl-hydrazino)-benzenesulfonamide (inhibitor); 4-(4-hydroxy-benzylideneamino)-benzenesulfonamide (inhibitor); 3-phenylprop-1-enylboronic acid (inhibitor); 5-Chlorosalicylic Acid (inhibitor); 4-Thiocyanato-benzenesulfonamide (inhibitor); 2-Hydroxycinnamic acid (inhibitor); 2-Hydrazinocarbonyl-benzenesulfonamide (inhibitor); 4-Nitro-benzenesulfonamide (inhibitor); 5-hydroxy-1-tosyl-1H-pyrrol-2(5H)-one (inhibitor); 4-Methylamino-benzenesulfonamide (inhibitor); 2-Sulfamoyl-benzoic acid methyl ester (inhibitor); 3-phenyl-5-sulfamoyl-1H-indole-2-carboxamide (inhibitor); 3-Nitro-benzenesulfonamide (inhibitor); IODIDE (inhibitor); 2-Acetylamino-indan-5-sulfonic acid hydrate (inhibitor); Methyl Mercury Ion (inhibitor); 6-HYDROXY-1,3-BENZOTHIAZOLE-2-SULFONAMIDE (inhibitor); 4-Chloro-N-(5-sulfamoyl-indan-2-yl)-benzamide (inhibitor); 4,6-Dinitro salicylic acid (inhibitor); 1,4-phenylene disulfamate (inhibitor); Quinoline-8-sulfonamide (inhibitor); N-[4-(trifluoromethyl)phenyl]sulfamide (inhibitor); P-tolylboronic acid (inhibitor); N-{2-[4-(AMINOSULFONYL)PHENYL]ETHYL}ACETAMIDE (inhibitor); 4-(N-Methyl-hydrazino)-benzenesulfonamide (inhibitor); Sulfamic acid 4-sulfamoyloxymethyl-benzyl ester (inhibitor); 6-Amino-benzothiazole-2-sulfonic acid amide (inhibitor); EMATE (inhibitor); 4-(benzylideneamino)benzenesulfonamide (inhibitor); 2,4-dichloro-5-sulfamoylbenzoic acid (inhibitor); PRONTOCIL (inhibitor); 4-isothiocyanatobenzenesulfonamide (inhibitor); 2-(benzyloxyamino)-N-hydroxyhexanamide (inhibitor); N-1,3,4-thiadiazol-2-ylsulfamide (inhibitor); 2-acetamido-5-sulfonamidoindane (inhibitor); 4-(2-Pyridin-4-ylacetamido)benzenesulfonamide (inhibitor); 1-acetamido-5-sulfonamidoindane (inhibitor); 2-Mercapto-N-(4-sulfamoyl-phenyl)-benzamide (inhibitor); 4-[2-(2-Thienyl)acetamidoethyl]benzenesulfonamide (inhibitor); 3-Chloro-4-hydrazino-benzenesulfonamide (inhibitor); 3-Fluoro-4-hydrazino-benzenesulfonamide (inhibitor); 2,2-Dimethyl-N-(4-sulfamoyl-phenyl)-propionamide (inhibitor); N-hydroxysulfonamides (inhibitor); Sulfamic acid 4-sulfamoyloxy-butyl ester (inhibitor); 4-((4-hydroxyphenyl)diazenyl)benzenesulfonamide (inhibitor); ACETYLSULFANILAMIDE (inhibitor); 2-(4-chlorobenzyloxyamino)-N-hydroxyacetamide (inhibitor); Sulfamic acid 7-sulfamoyloxy-heptyl ester (inhibitor); 4-butylphenylboronic acid (inhibitor); Aminobenzolamide derivative (inhibitor); 2-(4-chlorobenzyloxyamino)-N-hydroxyhexanamide (inhibitor); Phenethylboronic acid (inhibitor); 4-(2-Phenylacetamidomethyl)benzenesulfonamide (inhibitor); Sulfamic acid 16-sulfamoyloxy-hexadecyl ester (inhibitor); Sulfamic acid 3-sulfamoyloxy-phenyl ester (inhibitor); 2-valproylamido-5-sulfonamidoindane (inhibitor); 2-nonylamido-5-sulfonamidoindane (inhibitor); N-(4-sulfamoylphenylethyl)-4-sulfamoylbenzamide (inhibitor); Sulfamic acid 12-sulfamoyloxy-dodecyl ester (inhibitor); 2-ethylamido-5-sulfonamidoindane (inhibitor)
Investigative: 3-(4-sulfamoylphenyl)propanoic acid (inhibitor); Azide (inhibitor); 4-(2-Phenylacetamidoethyl)benzenesulfonamide (inhibitor); 4-(2-Phenylacetamido)-3-chlorobenzenesulfonamide (inhibitor); NSC-654077 (inhibitor); 3-(4'-Hydroxyphenyl)diazenylbenzenesulfonamide (inhibitor); 3-((4-hydroxyphenyl)diazenyl)benzenesulfonamide (inhibitor); Beta-naphthylboronic acid (inhibitor); 2-Morpholin-4-yl-N-(4-sulfamoyl-phenyl)-acetamide (inhibitor); 4-phenoxyphenylboronic acid (inhibitor); Sodium trithiocarbonate (inhibitor); 3-mercapto-N-(4-sulfamoyl-phenyl)-propionamide (inhibitor); 2-(4-chlorobenzyloxyamino)-N-hydroxypropanamide (inhibitor); 1-cyclohexylamido-5-sulfonamidoindane (inhibitor); 3-((4-aminophenyl)diazenyl)benzenesulfonamide (inhibitor); 2-cyclohexylamido-5-sulfonamidoindane (inhibitor); Thioureido sulfonamide (inhibitor); N-(5-Mercapto-[1,3,4]thiadiazol-2-yl)-acetamide (inhibitor); 2-pentafluorophenylamido-5-sulfonamidoindane (inhibitor); 1-valproylamido-5-sulfonamidoindane (inhibitor); PHENYLSULFAMATE (inhibitor); 4-ethynyl benzene sulfonamide (inhibitor); 4-(2-Pyridin-2-ylacetamido)benzenesulfonamide (inhibitor); 4-(2-Phenylacetamido)benzenesulfonamide (inhibitor); 1-pentafluorophenylamido-5-sulfonamidoindane (inhibitor); 2-propylamido-5-sulfonamidoindane (inhibitor); 4-(2-Phenylacetamido)-3-fluorobenzenesulfonamide (inhibitor); 4-Hydrazinocarbonyl-benzenesulfonamide (inhibitor); 2-butylamido-5-sulfonamidoindane (inhibitor); 4-nitrophenyl phosphate (inhibitor); N-(4-Sulfamoyl-phenyl)-isobutyramide (inhibitor); HYDROSULFIDE (inhibitor); 4-[2-(2-Thienyl)acetamido]benzenesulfonamide (inhibitor); Sulfamic acid 6-sulfamoyloxy-hexyl ester (inhibitor); 5-Amino-[1,3,4]thiadiazole-2-thiol (inhibitor); 4-fluoro-N-(4-sulfamoylbenzyl)benzenesulfonamide (inhibitor); Benzothiazole-2-sulfonic acid amide (inhibitor); 4-bromophenylboronic acid (inhibitor); 4-(2-Phenylacetamido)-3-bromobenzenesulfonamide (inhibitor); 4-Methoxy-3-pyridinesulfonamide (inhibitor); 4-CYANOPHENOL (inhibitor); 4-Methanesulfonylamino-benzenesulfonamide (inhibitor); 3-bromophenyl-difluoromethanesulfonamide (inhibitor); 4-(N-Oxide-2-pyridylthio)pyridine-3-sulfonamide (inhibitor); (2-bromophenyl)difluoromethanesulfonamide (inhibitor); N-[5-(methylthio)-1,3,4-thiadiazol-2-yl]sulfamide (inhibitor); 1-Benzyl-1,4-dihydro-4-oxo-3-pyridinesulfonamide (inhibitor); 4-(4-Cyanophenoxy)-3-pyridinesulfonamide (inhibitor); 1,4-Dihydro-1-methyl-4-oxo-3-pyridinesulfonamide (inhibitor); 4-methylphenyl-difluoromethanesulfonamide (inhibitor); N-(5-phenyl-1,3,4-thiadiazol-2-yl)sulfamide (inhibitor); 3-(3-Phenyl-ureido)-benzenesulfonamide (inhibitor); CATECHOL (inhibitor); PHENYLMETHANESULFONAMIDE (inhibitor); 4-(4-Fluorophenoxy)-3-pyridinesulfonamide (inhibitor); N-hydroxysulfamide (inhibitor); 4-[2-(3-Phenyl-ureido)-ethyl]-benzenesulfonamide (inhibitor); Biphenyl-4-ylboronic acid (inhibitor); 1-(3,4-dichlorophenyl)-3-hydroxyurea (inhibitor); 4-methoxyphenylboronic acid (inhibitor)
Investigative: N-[5-(ethylthio)-1,3,4-thiadiazol-2-yl]sulfamide (inhibitor); 4-nitrophenyl-difluoromethanesulfonamide (inhibitor); (4-bromophenyl)difluoromethanesulfonamide (inhibitor); N-(4-Sulfamoyl-phenyl)-butyramide (inhibitor); N-(4-Sulfamoyl-phenyl)-benzamide (inhibitor); N-(phosphonacetyl)-L-aspartate (inhibitor); N-(4-cyanophenyl)sulfamide (inhibitor); N-(4-Sulfamoyl-phenyl)-propionamide (inhibitor); N-(pentafluorophenyl)sulfamide (inhibitor); Pentanoic acid (4-sulfamoyl-phenyl)-amide (inhibitor); 2,2,2-Trifluoro-N-(4-sulfamoyl-phenyl)-acetamide (inhibitor); N-(5-ethyl-1,3,4-thiadiazol-2-yl)sulfamide (inhibitor); Trecadrine (inhibitor); N-(5-tert-butyl-1,3,4-thiadiazol-2-yl)sulfamide (inhibitor); PHENYLDIFLUOROMETHANESULFONAMIDE (inhibitor); 4-Benzenesulfonylamino-benzenesulfonamide (inhibitor); 4-azidobenzenesulfonamide (inhibitor); Prop-2-ynyl 4-sulfamoylbenzoate (inhibitor); 4-(Cyanomethylthio)pyridine-3-sulfonamide (inhibitor); N-propynyl amidebenzenesulphonide (inhibitor); 4-(2-Propynylthio)pyridine-3-sulfonamide (inhibitor); RESORCINOL (inhibitor); 4,4'-thiodipyridine-3-sulfonamide (inhibitor); SULFAMATE (inhibitor); 4-Ethoxy-3-pyridinesulfonamide (inhibitor); 4-(2-Methyl-8-quinolinoxy)-3-pyridinesulfonamide (inhibitor); 4-(Quinolinoxy)-3-pyridinesulfonamide (inhibitor); 4-Benzythiopyridine-3-sulfonamide (inhibitor); 4-(Allylamino)-3-pyridinesulfonamide (inhibitor); SACCHARIN (inhibitor); 2-Amino-indan-5-sulfonic acid (inhibitor); 2-hydrazinylbenzenesulfonamide (inhibitor); 4-Methylthiopyridine-3-sulfonamide (inhibitor); 2,3-dihydro-1H-indene-5-sulfonamide (inhibitor); 4-(Methylhydrazino)-3-pyridinesulfonamide (inhibitor); 4-(5-Methyl-2-pirazolino)-3-pyridinesulfonamide (inhibitor); 4-(2-aminopyrimidin-4-ylamino)benzenesulfonamide (inhibitor); 4-Hydrazino-3-pyridinesulfonamide (inhibitor); 4-(Carbamolymethylthio)pyridine-3-sulfonamide (inhibitor); 4-amino-N-(4-sulfamoylbenzyl)benzenesulfonamide (inhibitor); 4-amino-6-chlorobenzene-1,3-disulfonamide (inhibitor); P-toluenesulfonamide (inhibitor); 6-methoxy-2-oxo-2H-chromene-3-carboxylic acid (inhibitor); 4-(2-Hydroxy-ethyl)-benzenesulfonamide (inhibitor); PARAOXON (inhibitor); 2-oxo-2H-thiochromene-3-carboxylic acid (inhibitor); Phenyl Boronic acid (inhibitor); 3-Amino-benzenesulfonamide (inhibitor); 2-Amino-benzenesulfonamide (inhibitor); 4-(2-AMINOETHYL)BENZENESULFONAMIDE (inhibitor); 4-(hydroxymethyl)benzenesulfonamide (inhibitor); Carzenide (inhibitor); 6-methyl-2-oxo-2H-chromene-3-carboxylic acid (inhibitor); 6-(hydroxymethyl)-2H-chromen-2-one (inhibitor); 6-Hydroxy-benzothiazole-2-sulfonic acid amide (inhibitor); Decane-1,10-diyl disulfamate (inhibitor); 4-Amino-3-iodo-benzenesulfonamide (inhibitor); Pentane-1,5-diamine (inhibitor); COUMARIN (inhibitor); 4-Amino-3-fluoro-benzenesulfonamide (inhibitor)
Investigative: Octyl sulfamate (inhibitor); Decyl sulfamate (inhibitor); P-Coumaric Acid (inhibitor); Octane-1,8-diyl disulfamate (inhibitor); BENZOLAMIDE (inhibitor); 2,4-Disulfamyltrifluoromethylaniline (inhibitor); 6-(aminomethyl)-2H-chromen-2-one (inhibitor); 4-Hydrazino-benzenesulfonamide (inhibitor); 4-Amino-3-bromo-benzenesulfonamide (inhibitor); Syringic Acid (inhibitor); CL-5343 (inhibitor); 4-Amino-3-chloro-benzenesulfonamide (inhibitor); CATECHIN (inhibitor); GALLICACID (inhibitor); Formic Acid (inhibitor); MMI270 (inhibitor); 2-Sulfhydryl-Ethanol (inhibitor); ELLAGIC ACID (inhibitor); Acetate Ion (inhibitor)
